Organism: Candida albicans SC5314
Source: Gene Ontology annotations
Aspect: biological process
Evidence codes: IMP mutant phenotype

Genes annotated directly (2):
- DNF1: acts upstream of or within, IMP PMID:36214556
- DNF2: acts upstream of or within, IMP PMID:36214556

GO term: sphingolipid translocation
The movement of a sphingolipid molecule from one leaflet of a membrane bilayer to the opposite leaflet.
Identifier: GO:0099039
Parent terms: is a lipid translocation; is a nitrogen compound transport
